# toll-like receptor 4 signaling pathway

Organism: Drosophila melanogaster
Source: Gene Ontology annotations
Aspect: biological process
Evidence codes: IBA biological aspect of ancestor

The series of molecular signals initiated by a ligand binding to toll-like receptor 4.

Genes annotated directly (2):
- ECSIT (ECSIT): involved in, IBA
- Myd88 (Myd88): involved in, IBA

Identifier: GO:0034142
Synonyms: TLR4 signaling pathway; toll-like receptor 4 signalling pathway
Parent terms: is a cell surface toll-like receptor signaling pathway
